Organism: Homo sapiens
Source: ChEA3 tissue library, fibroblast
Content: genes co-expressed with the factor in samples of this tissue

Co-expressed genes (300):
FADS2, TMEM94, MTA1, SCAP, APP, MEGF8, DHCR24, DAG1, LPCAT1, LLGL1, PBX2, ZBTB12, PRRC2A, BAG6, EEF2, DGCR2, CARM1, FASN, ERBB2, HIRA, GANAB, TRAF7, FBXL19, INTS1, SREBF1,
PRR12, SYNGAP1, BAHD1, BTBD2, ITM2C, SELENON, MID1IP1, NHSL3, STRN4, NACC1, NLGN2, TMEM259, DDR1, TBC1D16, MINK1, TTYH3, CLSTN1, LSS, PLXNB1, TCF3, PLCG1, CELSR3, BCR, GLYR1, PLXNA1,
SYMPK, SCRIB, CIC, ATXN2L, TKT, NEURL4, NSMF, SMG5, SRRM2, SMARCD1, NBEAL2, SLC25A23, TMEM63B, WDR6, CPSF1, ATXN7L3, PEX5, AKAP1, FOXO4, SCD, ATP1A1, CNNM3, ACIN1, CCAR2, SMO,
PTPRF, RAPGEF1, NOTCH1, CSNK1G2, DGKZ, USP19, FGFR1, UBA1, TRIM28, PIK3R2, SLC6A8, NFE2L1, PRKCSH, GPR107, PTPRU, OBSL1, PTBP1, UPF1, MOGS, HCFC1, KMT2B, BSG, NECTIN1, CDC42BPB, USF2,
DLG4, EPHB4, RNF44, CNOT12, ARVCF, REPIN1, RABL6, UNC119B, BCL9, PKN1, PELP1, PNPLA6, FKBP8, EXTL3, ZMYM3, PRRC2B, GTF3C1, AGRN, DAB2IP, SPINDOC, ATP11A, CAD, RP5-1187M17.10, GCN1, LONP1,
AP2A1, KDM5C, KIFC2, CROCC, ABL1, MED24, CLCN7, LRIG1, ATP13A2, VAV2, GRK2, HNRNPUL2-BSCL2, KHSRP, LRP5, ZC3H7B, TRRAP, MAZ, SPTBN2, HTT, AARS1, MAN2B1, NECTIN2, KNDC1, ARAP1, ZMIZ2,
ATP13A1, PLXNB2, ABCA2, PGAP6, MGRN1, ACACA, MLLT1, MAML1, REXO1, COL26A1, EHMT2, ZNF687, GIGYF1, LAMA5, SCAF1, PTPA, ILF3, SLC35E2B, APH1A, U2AF2, CHD4, NELFB, COPG2, GTPBP1, TTLL12,
VARS2, TBKBP1, SF1, SBF1, ZNF512B, GRAMD1A, SEC16A, TAB1, CPSF7, ZBTB7B, SLC29A1, LDB1, PI4KA, WDTC1, SLC4A2, AP2B1, SNRNP70, FAM131B, CNOT3, CHERP, PTPRS, RAB11FIP3, ATP2A2, POLRMT, CACNG7,
LARGE2, SNRNP200, SH3GLB2, FRAS1, IGSF8, GPC3, SLC39A1, SENP3, GRINA, CHTF8, PRPF8, VANGL2, TAF15, CMTM4, ARAP3, PIP4K2B, ARHGEF11, TM9SF4, CEP170B, PCNX3, CLPTM1, ANO8, ANAPC2, MED12, BLTP2,
CACNA2D2, ABR, FSCN1, SYT3, CELSR2, OPLAH, XPO7, NOMO1, GRAMD4, POLR2A, SF3A1, GAA, AKAP8L, USP20, SND1, SUPT5H, DVL3, CACHD1, CGN, VARS1, DLST, UBAP2L, RAVER1, GJA1, STAT5B,
ADGRL1, NUP210, CASKIN2, CLSTN3, ULK1, MARK2, ZSWIM8, CLDN6, DDX39B, CBX2, MGAT4B, LENG8, PLCB3, MKNK2, PYGO2, CLUH, LZTS2, GALNT2, EPHX1, RCOR2, GRIK5, PPP1R26, HYOU1, HNRNPUL1, PCDH1,
NOP53, PDPR, NUCB1, AXIN1, IGSF9B, PPP1R9B, MAP7, AP3D1, KCNQ2, ZNF865, INPPL1, ARHGAP45, GPC4, MLEC, MAST2, UBTF, TAF1C, ATN1, TAOK2, CASC3, MED25, KCNK5, ADRA2B, GSK3A, RAC3

Transcription factor: SREBF2 (sterol regulatory element binding transcription factor 2)
